# VIPoma

Organism: Homo sapiens
Source: Enrichr library Rare Diseases AutoRIF Gene Lists
Set type: genes associated with a disease
Resource: https://amp.pharm.mssm.edu/geneshot/

Genes (54):
- TYR (tyrosinase)
- BAX (BCL2 associated X, apoptosis regulator)
- MAP2 (microtubule associated protein 2)
- CYP24A1 (cytochrome P450 family 24 subfamily A member 1)
- BAD (BCL2 associated agonist of cell death)
- IK (IK cytokine)
- VHL (von Hippel-Lindau tumor suppressor)
- MSC (musculin)
- PTS (6-pyruvoyltetrahydropterin synthase)
- CRP (C-reactive protein)
- CXCR4 (C-X-C motif chemokine receptor 4)
- UTRN (utrophin)
- KIT (KIT proto-oncogene, receptor tyrosine kinase)
- DPT (dermatopontin)
- NPY (neuropeptide Y)
- GIP (gastric inhibitory polypeptide)
- POMC (proopiomelanocortin)
- VIP (vasoactive intestinal peptide)
- BRAF (B-Raf proto-oncogene, serine/threonine kinase)
- GAN (gigaxonin)
- BID (BH3 interacting domain death agonist)
- CHGB (chromogranin B)
- CHGA (chromogranin A)
- NAPB (NSF attachment protein beta)
- MTOR (mechanistic target of rapamycin kinase)
- PKD2 (polycystin 2, transient receptor potential cation channel)
- CCK (cholecystokinin)
- IAPP (islet amyloid polypeptide)
- ADM (adrenomedullin)
- SST (somatostatin)
- STRADA (STE20 related adaptor alpha)
- MSH2 (mutS homolog 2)
- FURIN (furin, paired basic amino acid cleaving enzyme)
- POLE (DNA polymerase epsilon, catalytic subunit)
- CDKN1B (cyclin dependent kinase inhibitor 1B)
- NODAL (nodal growth differentiation factor)
- CGA (glycoprotein hormones, alpha polypeptide)
- RAN (RAN, member RAS oncogene family)
- LAT (linker for activation of T cells)
- MOK (MOK protein kinase)
- PTH (parathyroid hormone)
- SMS (spermine synthase)
- MED1 (mediator complex subunit 1)
- TRIO (trio Rho guanine nucleotide exchange factor)
- SMAD4 (SMAD family member 4)
- SCG5 (secretogranin V)
- EGF (epidermal growth factor)
- AIDA (axin interactor, dorsalization associated)
- MARCO (macrophage receptor with collagenous structure)
- OSCAR (osteoclast associated Ig-like receptor)
- MEN1 (menin 1)
- LARS1 (leucyl-tRNA synthetase 1)
- KY (kyphoscoliosis peptidase)
- HP (haptoglobin)
